Organism: Homo sapiens
Source: HGNC gene groups

Members (25):
- DNTT (DNA nucleotidylexotransferase)
- MAD2L2 (mitotic arrest deficient 2 like 2)
- POLA1 (DNA polymerase alpha 1, catalytic subunit)
- POLA2 (DNA polymerase alpha 2, accessory subunit)
- POLB (DNA polymerase beta)
- POLD1 (DNA polymerase delta 1, catalytic subunit)
- POLD2 (DNA polymerase delta 2, accessory subunit)
- POLD3 (DNA polymerase delta 3, accessory subunit)
- POLD4 (DNA polymerase delta 4, accessory subunit)
- POLE (DNA polymerase epsilon, catalytic subunit)
- POLE2 (DNA polymerase epsilon 2, accessory subunit)
- POLE3 (DNA polymerase epsilon 3, accessory subunit)
- POLE4 (DNA polymerase epsilon 4, accessory subunit)
- POLG (DNA polymerase gamma, catalytic subunit)
- POLG2 (DNA polymerase gamma 2, accessory subunit)
- POLH (DNA polymerase eta)
- POLI (DNA polymerase iota)
- POLK (DNA polymerase kappa)
- POLL (DNA polymerase lambda)
- POLM (DNA polymerase mu)
- POLN (DNA polymerase nu)
- POLQ (DNA polymerase theta)
- PRIMPOL (primase and DNA directed polymerase)
- REV1 (REV1 DNA directed polymerase)
- REV3L (REV3 like, DNA directed polymerase zeta catalytic subunit)

Gene group: DNA polymerases (POL)
Enzyme that catalyzes DNA synthesis by addition of deoxyribonucleotide units to a DNA chain using DNA as a template. They can also possess exonuclease activity and therefore function in DNA repair.
Identifier: HGNC group 535
